congenital stationary night blindness autosomal dominant 3
Xenopus tropicalis, Alliance of Genome Resources disease annotations

A congenital stationary night blindness characterized by autosomal dominant inheritance that has material basis in heterozygous mutation in the GNAT1 gene on chromosome 3p21.

Identifier: DOID:0110715
Synonyms: CSNBAD3; Nougaret type congenital stationary night blindness
Parent terms: is a congenital stationary night blindness; is a autosomal dominant disease
Evidence codes: IEA electronic annotation

Associated genes (1):
- gnat1 (guanine nucleotide binding protein (G protein), alpha transducing activity polypeptide 1): implicated via orthology, IEA based on GNAT1 (Hsa)
